membrane depolarization
Homo sapiens, Harmonizome dataset GO Biological Process Annotations 2015

The process in which membrane potential changes in the depolarizing direction from the resting potential, usually from negative to positive. For example, the initial depolarization during the rising phase of an action potential is in the direction from the negative resting potential towards the positive membrane potential that will be the peak of the action potential. (Gene Ontology, GO_0051899)

Link: http://amigo.geneontology.org/amigo/term/GO:0051899
Set type: biological process

Genes (106):
ABL1, ADIPOQ, ADORA1, ANK2, ATP1A2, ATP5IF1, ATXN1, BDNF, BEST2, CACNA1A, CACNA1B, CACNA1C, CACNA1D, CACNA1E, CACNA1F, CACNA1G, CACNA1H, CACNA1I, CACNA1S, CACNB3, CACNB4, CACNG2, CACNG4, CASP1, CATSPER1,
CATSPER2, CATSPER3, CATSPER4, CAV1, CDK5, CELF4, CHRNA3, CHRNA4, CHRNA6, CHRNB2, CUX2, DLG4, DRD4, EDN1, GHRL, GRID2, GRIK1, GRIK2, GRIK5, GRIN1, GRIN2A, GRIN2B, GRIN2C, HCRT, JUN,
KCNH2, KCNJ2, LRRK2, MAPK8IP2, MECP2, MEF2C, MTMR2, NALCN, NETO1, NLGN1, NLGN2, NLGN3, NLGN4X, NPFF, NPY2R, NRXN1, OPRM1, P2RX4, P2RX7, PARK7, PPP3CA, PRKCZ, PTEN, PTK2B, RAB3GAP1,
RELN, RIMS1, RIMS2, S1PR2, SCN10A, SCN11A, SCN1A, SCN1B, SCN2A, SCN2B, SCN3A, SCN3B, SCN4A, SCN4B, SCN5A, SCN7A, SCN8A, SCN9A, SEZ6, SHANK1, SHANK3, SLC17A7, SLC29A1, SLC8A1, SNCA,
STX1A, STX1B, TMEM266, TPCN1, TPCN2, YWHAH
